# XBP1 (X-box binding protein 1)

Organism: Homo sapiens
Source: ChEA3 tissue library, cervix
Content: genes co-expressed with the factor in samples of this tissue

Co-expressed genes (300):
GTPBP2 SNTB1 MARS1 ME3 KRT8P9 TFRC SYBU IQCB1 RP11-30L15.4 SELENOI YBX3 RP11-114F3.5 TRIB3 CNTNAP4 THPO NOP56 PVR FAN1 NCR3LG1 C4B YARS2 CEMIP2 SEMA6D WDR45 IARS1
SLC38A1 FAAH2 WNT10B KANSL2 MID1IP1 SLC38A2 CPD INHBE RP11-342F17.1 NOP2 ADPGK SLC46A1 CTC-422A18.2 PRMT3 CDRT4 BCL6B DERL1 CETP RP11-293G6__B.8 SLC16A1 RP13-619I2.2 VDAC1P4 DDX31 ALPK2 MTND1P34
SUPV3L1 DPH7 SLC4A7 PHB1P9 KRT8P39 PARP6 SRSF2 GNL3 PCOLCE2 MTRR LSG1 HPS4 YY2 SUPT7L GPR37 SPIN3 HEATR6 CSGALNACT1 HCN4 STIM1 C4A TNFRSF10B RPL18P13 SLC22A15 BTAF1
ATAD1 DHRS2 FBXO17 AC243945.1 EFCAB13 SCO1 RP11-449H3.1 DDX20 PPM1L SLC10A5 STOM POLR1B ARHGEF28 SCML2 SCML1 DIS3L SLC18B1 HSPA8P19 IL17RB CCNL2 XPOT HEATR1 RNF19A SETD6 XAGE2
DCAF13P3 AKR7A2P1 MCAM SFMBT1 TRIM27 KCTD9P1 RP11-506H20.2 SRSF6 RP3-339A18.3 TSR1 RDH10 SLC11A2 RP11-674I16.2 LIFR RP11-491H9.3 NDUFAF5 MARCHF6 KNTC1 WDR35 ZNF202 PRTG A2M DNAJC16 SLC25A36 WDR82P2
P2RX6 AHCTF1 EIF1 FASTKD3 ZNF195 MMS19 VN2R10P ELAC2 EIF4A1P8 TSTD2 QSOX2 APBB3 SRSF7 TTC19 TRMU PAN2 EIF5P2 DMD ZBTB37 SLC29A2 SCN4A LURAP1L DNAJC10 PMS1 EIF2B4
ATR RPS2P39 PHYHIP ZCCHC8 YY1P1 CTPS1 SLC43A1 TBC1D31 PDCD11 OR7E128P LONRF3 UNC5B KLHL15 CCDC14 NSMCE4A CNST TUBGCP5 CCT6A2P WDR75 KIAA0753 MTARC1 AL356585.1 AL356585.2 MPP3 TMEM234
KRT17P2 PSEN2 GOLGA8B FGL1 FAM76B RP4-728D4.3 GLB1L2 KRT17P1 P2RX5 SLC2A8 ABCA3 TRIT1 PJVK CCNB1IP1P1 AKAP10 ANAPC1 SMG1P2 CENPV SVEP1 AC064850.4 CPEB3 NAA25 HROB AARS1 NADK2
PTCD3 TMEM39A CPLANE1 ZNF239 TOE1 ATF4 FYN ACTG1P20 EIF4A2 DDX24 AC018463.4 MUTYH NUP98 USP43 HERC2P9 PHB1P12 GAPDHP51 CCNT2 AC005363.9 SEC61A1 TAF4B ERCC3 PPRC1 ZFYVE27 AMIGO1
GTF2H2C_2 INTS4 NIPA1 INO80 WDR3 ZNF740 TGFBR3 OGT NUP88 SLC20A1 PATZ1 GNL3L CREBZF CRIM1 UBR1 SESN2 ACAD9 BMP2 RBM22P4 CEP85 AC093838.4 AFG3L2 FAM156A SLC33A1 KCNK5
ZXDA ZNF74 KLHDC2 ZSCAN29 ATP5PBP1 RP11-508N12.3 ACKR4 REV1 MCIDAS TRA2B GSTM3P2 COG2 SLC35F6 NSUN2 PDE1A MTARC2 TAF1D XPO5 RP11-119H12.4 POGLUT2P1 NCAPGP1 LIG3 OR7E162P RBM39 RP11-445J14.1
RP11-39E3.5 KIF23 PDE8A EEF1A1P3 MKS1 ZNF641 ZNF324 NCOA7 TXNRD3 TBX1 TADA2A MYO19 PTCD2 ZNF572 RRP12 PMS2P7 NFXL1 LRP8 SRSF10 GPHRB ZNF623 CARS1 NAP1L4 RP11-365D9.1 RIMKLB
